Organism: Homo sapiens
Source: EHMN, ConsensusPathDB

Genes (31):
ENPP1, ENPP2, ENPP3, NUP107, NUP133, NUP153, NUP155, NUP160, NUP188, NUP205, NUP210, NUP210L, NUP214, NUP35, NUP37, NUP42, NUP43, NUP50, NUP54, NUP58, NUP62, NUP62CL, NUP85, NUP88, NUP93,
NUP98, PANK2, RANBP2, SLC25A16, SLC5A6, VNN1

Pathway: Vitamin B5 - CoA biosynthesis from pantothenate
